Organism: Homo sapiens
Source: miEAA, miRPathDB GO Biological process mature

microRNAs (18):
- hsa-miR-1277-5p
- hsa-miR-6804-5p
- hsa-miR-1321
- hsa-miR-27a-3p
- hsa-miR-92a-2-5p
- hsa-miR-423-3p
- hsa-let-7b-5p
- hsa-miR-605-3p
- hsa-miR-4756-5p
- hsa-miR-125b-5p
- hsa-miR-744-5p
- hsa-miR-4761-3p
- hsa-miR-34c-3p
- hsa-miR-8085
- hsa-miR-548e-5p
- hsa-miR-4739
- hsa-miR-144-5p
- hsa-miR-6731-5p

microRNA set: positive regulation of mRNA catabolic process
